Organism: Homo sapiens
Source: ChEA3 tissue library, lung
Content: genes co-expressed with the factor in samples of this tissue

Co-expressed genes (300):
RORA, ITPKB, SMAP2, HECA, GNA13, CD40LG, CCSER2, LRRC8C, PPP1R16B, STAT5B, PTGER4, CREBRF, RHBDD2, TSC22D3, SIAH2, PRDM1, RASGRP1, CTLA4, CYTIP, PBX4, BATF, SYTL3, ZFP36L2, NSMCE3, ZC3HAV1,
ITPRIPL1, CDC42SE2, MGAT4A, STAT5A, NR3C1, ELF1, CD28, CDC14A, FYN, PNRC1, PIK3IP1, PPP3CC, RP11-61L23.2, BTG1, ARID5A, CYTH1, UBC, ADORA2A, PHF1, PLCL2, PITPNC1, BRD1, PIK3R1, TNFRSF1B, DEDD2,
DNAJB1, RSBN1, SIK3, NLRP6, RHOH, P2RY10, CREM, CD5, NFATC2, KMT2E, BMAL1, HBP1, RCAN3, RP11-887P2.3, TERF2IP, MAP3K3, IKZF1, RASSF5, IL12RB2, SARAF, ZNF831, KCNA3, ERN1, RAB8B, ORAI1,
DUSP1, ICOS, GPBP1, FNBP1, SMARCA2, SESN1, SH3TC1, AC125232.1, TRAJ28, PRKCH, ITK, MXI1, CCNH, ITM2A, BCL2L11, KLHL28, FAM107B, CYLD, STK17A, ELMO1, ZHX2, RNF38, MPZL3, TAP1, TGFBR3,
KLF6, GFI1, MSL2, CD6, NFATC1, SNRK, PREX1, INPP5D, HERPUD2, NIBAN1, FBXL14, LCP1, RFTN1, SNAI3, NCK2, DUSP10, SLC7A5P2, IQGAP2, GBP2, HLA-E, CERK, NFKB1, UHRF2, PPTC7, CORO7,
TRAV8-2, CCR6, CSGALNACT2, GYPC, CCDC69, TOMM20P2, LINC02694, RP11-437B10.1, GALM, PDE4A, WIPF1, RUNX3, ALKBH5, DEF6, NOD2, IRF4, PIM3, HLA-B, ISG20, UBE2D3, SLC2A3, MKRN1, ZNRF2, ZNF394, LY9,
CD96, ARHGEF3, HSPA6, IL7R, HLA-C, SPSB3, FGFR1OP2, DUSP2, TENT5C, PIM1, CD53, FLI1, TXNIP, ZBTB16, PELI1, LEF1, BACH2, UGP2, JAK1, IRF1, PDE4B, ACAP1, KIF21B, CTC-412M14.5, TANK,
CD7, IL10RA, BTN3A1, LPAR2, CNOT6L, MYLIP, BRD9P2, PRKCQ, ARL4C, SLAMF1, LAPTM5, TRAT1, ZC3H12D, GABPB1, CXCR4, EVI2A, TNFSF8, RNF166, WTAP, TRAJ9, TRAV8-4, PIM2, CCR8, DDX24, MVB12B,
EIF4E3, RGS1, PRKX, S1PR4, C21orf91, FOXJ2, CLEC2B, SELPLG, ARAP2, NCOA1, TNFSF14, ARHGDIB, TIFA, DOCK2, DENND1C, TBX21, FOXP1, RBPJ, B3GNT2, RCSD1, SLC71A1, TRAJ40, MSL3, LEPROTL1, FKBP5,
DOK2, IL2RG, CBLB, CRKL, HSPA1A, STIM2, FAM78A, TRAJ38, TNFAIP3, PDE3B, BIRC3, MYO1G, EVI2B, BTG3, SH2D2A, CELF2, NPM1P26, OPTN, AGTPBP1, MECP2, RLF, HYCC2, CDR2, DNAJB9, RELB,
RAB27A, PLEKHO2, MORC3, DPRXP1, LTA, IPCEF1, HLA-A, ELMO2, NFIL3, GPRIN3, CEP85L, CHST7, IRF2, SATB1, TRBV30, IL21R, APOL3, RP11-651P23.4, SKAP1, KLHL21, NR1D2, APBB1IP, RPL18AP3, RALGDS, HSPA1B,
TNIP2, KRT18P7, TRAJ16, CRLF3, TRAJ21, PUM1, RP11-23J18.1, PIK3R5, ID2, GPR137B, SP140, TRAJ11, OSTF1, MAP4K1, HABP4, TOPORS, GTPBP1, TRAJ25, SPATA13, MAT2B, SLA, STK4, GMFG, PTK2B, ADGRE5

Transcription factor: FOXO1 (forkhead box O1)
